response to bisphenol A
Mus musculus, Gene Ontology annotations

Any process that results in a change in state or activity of a cell or an organism (in terms of movement, secretion, enzyme production, gene expression, etc.) as a result of a bisphenol A stimulus.

Identifier: GO:1903925
Parent terms: is a response to oxygen-containing compound
Child terms with annotated genes: cellular response to bisphenol A (3)
Aspect: biological process
Evidence codes: IEA electronic annotation

Genes annotated directly (3):
- Mbd3 (methyl-CpG binding domain protein 3): involved in, IEA
- Mbd2 (methyl-CpG binding domain protein 2): involved in, IEA
- Dnmt1 (DNA methyltransferase 1): involved in, IEA

Further genes annotated to more specific terms (2):
Dnmt3a, Slc1a1
